localization within membrane (GO:0051668)
Homo sapiens, miEAA, GO Annotations indirect mature

microRNAs (83):
hsa-miR-6810-5p, hsa-miR-3934-5p, hsa-miR-582-5p, hsa-miR-300, hsa-miR-4763-3p, hsa-miR-381-3p, hsa-miR-7152-5p, hsa-miR-183-3p, hsa-miR-5692c, hsa-miR-586, hsa-miR-4736, hsa-miR-365a-3p, hsa-miR-624-3p, hsa-miR-4720-3p, hsa-miR-3175, hsa-miR-101-3p, hsa-miR-1-3p, hsa-miR-101-5p, hsa-miR-574-3p, hsa-miR-369-3p, hsa-miR-146a-5p, hsa-miR-365b-3p, hsa-miR-1276, hsa-miR-1343-5p, hsa-miR-1178-5p,
hsa-miR-6124, hsa-miR-6763-5p, hsa-miR-650, hsa-miR-224-5p, hsa-miR-483-3p, hsa-miR-939-5p, hsa-miR-6504-3p, hsa-miR-374c-5p, hsa-miR-31-3p, hsa-miR-2115-3p, hsa-miR-374a-3p, hsa-miR-425-3p, hsa-miR-3612, hsa-miR-583, hsa-miR-6857-5p, hsa-miR-142-5p, hsa-miR-181a-5p, hsa-miR-122-5p, hsa-miR-6513-3p, hsa-miR-320a-3p, hsa-miR-7150, hsa-miR-142-3p, hsa-miR-4260, hsa-miR-5700, hsa-miR-194-5p,
hsa-miR-1207-5p, hsa-miR-651-3p, hsa-miR-542-3p, hsa-miR-361-5p, hsa-miR-16-1-3p, hsa-miR-3074-5p, hsa-miR-655-3p, hsa-miR-367-5p, hsa-miR-3622b-5p, hsa-miR-124-3p, hsa-miR-3665, hsa-miR-374b-5p, hsa-miR-155-5p, hsa-miR-30c-5p, hsa-miR-3150a-3p, hsa-miR-4307, hsa-miR-5692b, hsa-miR-450a-2-3p, hsa-miR-1266-3p, hsa-miR-374a-5p, hsa-miR-144-3p, hsa-miR-2110, hsa-miR-6825-5p, hsa-miR-652-3p, hsa-miR-570-3p,
hsa-miR-5572, hsa-miR-4464, hsa-miR-136-5p, hsa-miR-576-5p, hsa-miR-3686, hsa-miR-5587-5p, hsa-miR-885-5p, hsa-miR-4311
